# Fosb (Fos B proto-oncogene, AP-1 transcription factor subunit)

Organism: Mus musculus
Source: TransmiR v3, ChIP-seq

Level 1: binding at a predicted promoter (4):
mmu-mir-101c, mmu-mir-1942, mmu-mir-5625, mmu-mir-6236

Level 2: binding at a promoter supported by high-throughput data (3):
mmu-mir-6541 mmu-mir-7652 mmu-mir-8098
